positive regulation of wound healing, spreading of epidermal cells
Gallus gallus, Gene Ontology annotations

Any process that activates or increases the frequency, rate or extent of wound healing, spreading of epidermal cells.

Identifier: GO:1903691
Synonyms: up regulation of wound healing, spreading of epidermal cells; up-regulation of wound healing, spreading of epidermal cells; upregulation of wound healing, spreading of epidermal cells
Parent terms: is a positive regulation of cell migration; is a positive regulation of wound healing; is a regulation of wound healing, spreading of epidermal cells
Regulates: positively regulates wound healing, spreading of epidermal cells
Aspect: biological process
Evidence codes: IEA electronic annotation

Genes annotated directly: involved in, IEA (4):
- MTOR (mechanistic target of rapamycin)
- FERMT2 (fermitin family member 2)
- RREB1 (ras responsive element binding protein 1)
- FERMT1 (fermitin family member 1)
